# GOBP_SPERM_DNA_CONDENSATION

Organism: Mus musculus
Source: MSigDB 2026.2.Mm, GO biological process

sperm DNA condensation

Members (51):
1700013H16Rik, 3830403N18Rik, Brdt, Ccer1, Chd5, Epc1, Fshr, Gm10488, Gm14525, Gm1993, Gm2012, Gm2030, Gm20820, Gm20824, Gm20890, Gm20911, Gm21095, Gm21117, Gm21294, Gm21858, Gm21996, Gm28102, Gm28510, Gm28919, Gm28961,
Gm29276, Gm29554, Gm29866, Gm4297, Gm5168, Gm5169, Gm5934, Gm5935, Gm6121, Gm773, H1f7, H2al2a, H2bc1, Kat5, Piwil1, Prm1, Psme4, Rnf8, Selenof, Slx, Sycp1, Sycp3, Tnp1, Tnp2, Tssk6,
Xlr

Exact source: GO:0035092
